Organism: Gallus gallus
Source: Gene Ontology annotations
Aspect: molecular function
Evidence codes: IBA biological aspect of ancestor; IEA electronic annotation; ISS sequence or structural similarity

Genes annotated directly (5):
- PIKFYVE (phosphoinositide kinase, FYVE-type zinc finger containing): enables, IEA
- PIP4K2A (phosphatidylinositol-5-phosphate 4-kinase type 2 alpha): enables, IEA; ISS
- PIP4K2C (phosphatidylinositol-5-phosphate 4-kinase type 2 gamma): enables, IEA
- PIP5K1A: enables, IBA; IEA
- PIP5K1B: enables, IBA; IEA; ISS

GO term: 1-phosphatidylinositol-4-phosphate 5-kinase activity
Catalysis of the reaction: a 1-phosphatidyl-1D-myo-inositol 4-phosphate + ATP = a 1-phosphatidyl-1D-myo-inositol 4,5-bisphosphate + ADP + H+.
Identifier: GO:0016308
Synonyms: PIP5K
Parent terms: is a phosphatidylinositol kinase activity
